Organism: Homo sapiens
Source: ChEA3 tissue library, heart
Content: genes co-expressed with the factor in samples of this tissue

Co-expressed genes (300):
CCDC7 CTNNA3 ZNF572 ARHGAP5 DPY19L1P2 FGF12 NLGN1 GPRIN3 CRYBG3 ZNF354B SLC9C1 LIN7A BARD1 KLF12 HFM1 CEP192 GAS2 SWT1 DENND1B IFIT1B CYP39A1 MTRNR2L11 SP4 ZBTB41 ZNF492
IKZF2 EFCAB13 FOLH1 UBR1 INPP4B RICTOR SYDE2 RP11-849F2.7 FAM135A GABRB1 PDSS1P1 PIK3CG SAMTOR POPDC1 ZNF680 ZNF91 CSRNP3 AL356053.1 DPY19L1P1 ZNF14 TLR10 METTL25 PLCL2 GABRA4 ZNF728
PDIK1L TNNI3K GUCY1A2 FEM1B APC LNPEP SNX13 ZNF644 RP11-213G2.3 ZNF615 LPP PIBF1 TMEM74 LIN9 MAN1A2P1 EEF1A1P32 MORC3 GYPA CRPPA CEP70 EEIG2 ZFX GPR22 OPN5 FAM185BP
KCNA4 TRPM7 TMEM170B PPP1R9A SYCP2 ADGRL3 MLH3 ZNF99 GAB1 MYO9A ZNF559 PKN2 KRABD2 RGS22 ZNF709 HIPK3 ZC3H12C CEP350 KLHL13 KLHL24 FOLH1B ZNF248 CH17-39B16.1 CFAP418 ZNF684
ZNF132 TBL1XR1 ZNF527 STAG1 ZNF17 PCM1 LNX2 ZNF454 ACADL TRPC6 ZNF367 PIK3CA LTN1 HECW2 RPL17P19 IL1RAPL1 TOP2B TBC1D31 SLF1 ZFYVE16 ESRRG RALGAPA1 FPGT ZNF501 MTMR8
SLC27A6 B3GALNT1 CCDC102B SAMD13 ZNF772 MKLN1 ATAD2B MEF2A ZNF283 STRN AC006461.2 FNIP1 JAK2 AC159540.14 SFMBT2 SMAD5 SCAF11 SETDB2 SLFN14 FCF1P5 ZFP14 FAABTP SETX PSD3 ZNF658
PAG1 ZNF254 ZNF12 RP11-693N9.1 AGL DMD OXR1 SMIM43 ATE1 BLTP1 GDAP2 SLC8A1 ELF2 SFMBT1 MAP3K2 ZNF776 FOXN2 ZNF704 ZNF181 FGD4 ZNF844 VPS8 C3orf70 TDRD3 KIAA0825
CHD9 DENND4C CD109 DDX60 ZNF805 TBC1D32 GAS2L3 CENPC ZFP3 CDKAL1 RLF RP11-1264N5.1 SENP7 LCLAT1 ZNF184 IPCEF1 AKAP6 AKR1E2 HECTD1 SEPSECS AF186192.5 TMEM106B MPDZ MYNN C9orf72
CNOT11 NRK RNF144A NBAS EFCAB7 NR3C1 BTBD8 ZNF594 AFG1L COL24A1 ZNF518B DOP1A MTRNR2L1 LPAR3 SLK CCDC121 ABCB10P3 ZBTB44 TASOR ZNF782 KCNQ3 ASB4 PRLR ANK2 TRAPPC8
HCFC2 ZBTB10 HLTF ADGRB3 LNPK GPR137C KATNAL1 BMPR2 ZNF780B COL21A1 ZNF510 PPP1R3C KITLG PCDH9 SCAF8 MB21D2 ZNF141 AGTPBP1 ZNF546 RANBP17 VCPIP1 RP11-608O8.2 TRMT9B RNF180 BDP1
NUP35 CRNKL1 FANCL ZNF654 ZNF570 ERBB4 MATCAP2 ZNF81 ZNF619 ZNF543 SACK1B NXPE1 IGSF11 SPATA7 PDS5B DLG2 STK3 BIRC6 FAM76A THAP9 GPSM2 PTAR1 ZNF33A PIGFP2 VPS50
HDAC9 ARMC8 CNOT6L ZNF420 ZNF354C MANEA AGBL3 CNTLN N4BP2L2 STAM2 TTC21B JMJD1C HYLS1 YOD1 RAPGEF6 RP11-22B10.3 REV3L MTMR9 DPY19L4 ZNF595 RP11-474L11.5 RASAL2 SLC26A7 FAM111B RP11-705C15.2

Transcription factor: ZNF98 (zinc finger protein 98)
